Organism: Arabidopsis thaliana
Source: Gene Ontology annotations
Aspect: molecular function
Evidence codes: IDA direct assay; IEA electronic annotation

Genes annotated directly (4):
- DIC2 (dicarboxylate carrier 2): enables, IDA PMID:18039180; IEA
- UCP5 (uncoupling protein 5): enables, IDA PMID:18039180; IEA
- DIC3 (dicarboxylate carrier 3): enables, IDA PMID:18039180; IEA
- AT5G19760 (Mitochondrial substrate carrier family protein): enables, IDA PMID:11978797

Further genes annotated to more specific terms (25):
AT1G79710 AT5G54860 DIT2.1 DiT2.2 GLR3.3 ALMT1 BAT1 ALMT6 AT3G01760 TDT AT5G25050 AAT1 UMAMIT44 AT1G68600 DiT1 AT1G64890 AT5G27830 CAT5 mSFC1 AT5G10820 AT2G32040 AAP1 AT5G25040 AT2G33280 AT1G04570

GO term: dicarboxylic acid transmembrane transporter activity
Enables the transfer of dicarboxylic acids from one side of a membrane to the other. A dicarboxylic acid is an organic acid with two COOH groups.
Identifier: GO:0005310
Parent terms: is a carboxylic acid transmembrane transporter activity
Child terms with annotated genes: glutamate-gated receptor activity (1); L-glutamate transmembrane transporter activity (8); folic acid transmembrane transporter activity (10); alpha-ketoglutarate transmembrane transporter activity (1); 5-formyltetrahydrofolate transmembrane transporter activity (1); methotrexate transmembrane transporter activity (1); C4-dicarboxylate transmembrane transporter activity (12)
